H3K4me3 myotube hg19
Homo sapiens, Enrichr library ENCODE Histone Modifications 2015

Set type: genes marked by a histone modification in a cell type, from ChIP-seq
Resource: http://genome.ucsc.edu/ENCODE/downloads.html

Genes (1999):
ABCD2, ABCD3, ABCG2, ABCG4, ABHD11, ABHD14B, ABLIM1, ABTB1, ACACA, ACAD10, ACAD11, ACADS, ACAN, ACAT2, ACHE, ACP1, ACSS3, ACY1, ADAM23, ADAM32, ADAMTS17, ADAMTS20, ADAT2, ADGB, ADORA3,
ADPGK, ADPRM, AFDN-DT, AFTPH, AGBL4, AGO3, AHCTF1, AHSA1, AIDA, AIFM1, AIFM3, AK9, AKAP11, AKIRIN2-AS1, AKR7A2, AKT3, ALDH2, ALG14, ALG1L2, ALG2, ALG8, ALG9, ALKBH4, AMN1, AMPD1,
AMPH, AMZ2, AMZ2P1, ANAPC1, ANGPTL7, ANKDD1A, ANKHD1, ANKHD1-EIF4EBP3, ANKIB1, ANKMY2, ANKRD13D, ANKRD16, ANKRD18DP, ANKRD2, ANKRD20A5P, ANKRD24, ANKRD26, ANKRD27, ANKRD31, ANKRD34B, ANKRD40, ANKRD45, ANKRD49, ANKRD55, ANKRD63,
ANKS1B, ANKS3, ANO3, ANO5, ANXA4, AOC3, AOX1, AP1AR, AP3B1, AP3B2, AP3M1, AP5B1, AP5Z1, APBB2, APEX2, APH1B, AREL1, ARFIP1, ARFIP2, ARG2, ARHGAP1, ARHGAP20, ARHGAP22, ARHGEF10, ARHGEF37,
ARHGEF9, ARID3A, ARID3B, ARID4A, ARL1, ARL15, ARL6IP6, ARMC3, ARMC6, ARMCX4, ARMH1, ARMH4, ARRB2, ARSA, ARSI, ART1, ARTN, ARVCF, ASAP1, ASB16, ASH1L, ASH2L, ASPHD2, ASTE1, ATF6,
ATG10, ATG2B, ATG3, ATG4B, ATM, ATP1A1-AS1, ATP1A3, ATP5MC1, ATP5PB, ATP6V0D1, ATRIP, ATXN7L1, AUP1, AURKB, AUTS2, AVEN, B3GNT4, B3GNT9, B9D2, BATF3, BBS5, BBS9, BCAN, BCAS2, BCKDHA,
BCKDHB, BCL11B, BCL2, BCO1, BCO2, BEND5, BGLAP, BHMT2, BICC1, BIN3-IT1, BIRC2, BIRC3, BMAL1, BMP8A, BPHL, BRAP, BRCA1, BRD8, BRINP1, BRIP1, BRIX1, BROX, BSCL2, BSDC1, BSN,
BSN-DT, BTN3A1, BTN3A2, C11ORF48, C12orf42, C12orf56, C14orf119, C14orf93, C15orf40, C16orf86, C17orf100, C17orf75, C18ORF21, C19orf44, C1GALT1C1, C1orf159, C1orf174, C1orf54, C1QTNF1, C1QTNF2, C20orf204, C2CD4C, C3orf52, C4orf36, C5orf22,
C5orf46, C6orf52, C8orf33, C8orf48, CA12, CABCOCO1, CACNA1C, CADM2, CADPS, CAMK4, CAMKMT, CAMTA1, CAMTA2, CAND2, CAPN5, CAPS2, CAPZA1, CARD8-AS1, CASC15, CASKIN1, CASP4, CASP8AP2, CATSPERE, CBLN2, CBX8,
CBY1, CCDC121, CCDC124, CCDC13, CCDC134, CCDC136, CCDC150, CCDC163, CCDC175, CCDC178, CCDC181, CCDC184, CCDC24, CCDC34, CCDC57, CCDC6, CCDC82, CCDC87, CCDC97, CCNQ, CCS, CCT6A, CCT7, CD320, CDC25C,
CDC26, CDCA4, CDK11A, CDK11B, CDK19, CDKL2, CDKL5, CDKN2B-AS1, CECR3, CENATAC, CENPO, CENPP, CEP104, CEP131, CEP162, CEP290, CEP41, CEP70, CEP72, CEP78, CEP83, CEP89, CETN3, CFAP119, CFAP144,
CFAP20DC, CFAP210, CFAP221, CFAP46, CFAP47, CFAP53, CFAP65, CFAP68, CFAP73, CFAP77, CFAP91, CFAP92, CFAP97, CFH, CGN, CHAC2, CHAF1B, CHCHD1, CHFR, CHMP1A, CHRNA7, CHUK, CIART, CIDEA, CIDECP1,
CIMAP3, CIMIP5, CIP2A, CIT, CKAP2, CKAP2L, CKS2, CLASP1, CLBA1, CLEC14A, CLGN, CLHC1, CLP1, CLPTM1L, CLSTN1, CLXN, CMAHP, CMC4, CMPK2, CMSS1, CNIH3, CNOT10, CNOT6L, CNPY4, CNR1,
CNST, CNTNAP1, CNTNAP2, COA1, COA5, COA7, COCH, COG8, COL21A1, COL22A1, COL7A1, COMMD10, COPG1, COPS2, COQ5, CORO1A, CORO2B, COX4I1, COX7A1, COX7A2, CPA6, CPAP, CPD, CPE, CPNE4,
CPSF2, CPSF7, CPT1C, CPTP, CR1, CR1L, CRACDL, CREG1, CRELD1, CRELD2, CROT, CRPPA, CRYBA2, CRYL1, CSGALNACT2, CSTF2, CTDP1, CTNNBIP1, CTNS, CTSC, CTSF, CTTNBP2, CTTNBP2NL, CTU2, CUTC,
CX3CL1, CXCL1, CXCL3, CXXC1P1, CYB561, CYB561D2, CYB5A, CYB5R2, CYP26B1, DBI, DBX2, DCAF11, DDX11L2, DDX12P, DDX19A, DDX42, DDX51, DDX54, DDX59, DDX60, DEAF1, DEF8, DELE1, DEMA1, DENND6B,
DEPDC5, DFFB, DGCR6L, DHCR7, DHDH, DHFR, DHODH, DHX35, DHX57, DIAPH3, DIPK1A, DIRAS2, DIS3L2, DISP2, DISP3, DLGAP1, DLGAP5, DLL4, DMAC2L, DMPK, DMRT2, DNAAF11, DNAAF3, DNAAF5, DNAH6,
DNAH7, DNAI3, DNAJB2, DNAJC10, DNAJC17, DNAJC28, DOK1, DONSON, DPH3, DPY19L2, DPY19L2P2, DPY19L3, DSN1, DTWD2, DTX3L, DUS4L, DUT, DYNLT1, DYNLT5, E2F7, ECD, ECE1, ECH1, ECM2, EDA,
EEF1AKMT2, EEIG2, EFCC1, EGR4, EHHADH, EHMT1, EID3, EIF1AD, EIF1AY, EIF2B4, EIF3L, EIF4ENIF1, ELAPOR1, ELAPOR2, ELFN2, ELL3, ELOB, ELOF1, ELOVL2, ELP4, EMC3, EMC4, EMC7, EMC8, EML5,
EMSY, EN2, ENO4, ENPP1, ENPP4, ENSA, ENTPD7, EPB41L3, EPB41L4A, EPHA4, EPHA7, EPSTI1, ERAL1, ERBB2, ERBB4, ERC2, ERCC6L, ERCC6L2-AS1, ERG, ERICH1, ERICH3, ERICH6, ERLIN1, ERMAP, ERMARD,
ERP44, ESPL1, ESR2, ESRRA, EXO1, EXOC3, EXOC3-AS1, EXOSC9, F2RL1, FA2H, FAHD2A, FAM114A2, FAM124A, FAM149B1, FAM161B, FAM168A, FAM174C, FAM184B, FAM185A, FAM225A, FAM229B, FAM24B, FAM24B-CUZD1, FAM3A, FAM3B,
FAM47E-STBD1, FAM86C1P, FAM86DP, FAM86EP, FAN1, FANCA, FANCI, FBLL1, FBXL18, FBXL6, FBXO38, FBXO43, FBXO5, FCHO1, FCRLA, FCSK, FDXR, FEN1, FGF14-IT1, FHAD1, FHIP1B, FIG4, FIGNL1, FKRP, FLJ35024,
FLJ40852, FLJ43390, FLT3, FLT3LG, FLT4, FLYWCH2, FMC1, FMN1, FMO5, FOXP2, FOXRED2, FOXS1, FPGT, FPGT-TNNI3K, FSAF1, FSD2, FUBP3, FUCA1, FUZ, FZD4, FZD5, FZD9, GAB1, GABRR1, GADL1,
GALNS, GALNT12, GALNT6, GALNTL6, GAN, GARIN5A, GAS2, GATC, GBGT1, GBP4, GCC1, GCHFR, GCOM1, GDAP2, GDI1, GEN1, GFOD2, GFUS, GGH, GGPS1, GIN1, GJA3, GJB2, GJC3, GK,
GLI3, GLI4, GLIDR, GLIPR1L1, GLOD4, GLRA3, GLS2, GLYCTK, GMDS, GNA14, GNPAT, GNPDA1, GNPTG, GNS, GOLGA2, GOLPH3L, GOT1, GPALPP1, GPATCH11, GPATCH4, GPR152, GPR153, GPR3, GPR83, GRAMD1B,
GRHL1, GRIA2, GRIK1, GRIN1, GRIN3A, GRIPAP1, GRK3, GRK6, GRPEL1, GRTP1, GSTM2, GSTM4, GSTO2, GTF2F1, GTF2H1, GTF2H2C, GTF2H2C_2, GTF2I, GTF3C2, GTPBP4, GTSE1, GUCD1, GUCY1A2, GUSBP4, GYG2,
H2BC14, H2BC18, H2BC26, H2BC6, H2BC9, H3C8, H4C3, HACL1, HAR1B, HARS1, HARS2, HCLS1, HDAC1, HDAC11, HDAC3, HDAC9, HEATR5B, HECW1, HERC3, HERC5, HERPUD2, HES2, HIP1, HIRA, HIRIP3,
HJURP, HMG20B, HMGA1, HMOX2, HNRNPA2B1, HNRNPH2, HOMEZ, HOXA4, HOXD12, HOXD9, HP1BP3, HPCAL4, HPDL, HPGD, HPS4, HRH1, HSD17B7P2, HSPA2, HSPA4, HSPA6, HSPE1, HSPE1-MOB4, HTR7, HTR7P1, HYAL3,
HYCC2, HYDIN, HYKK, IDH3B, IDUA, IFI27L2, IFIH1, IFT172, IFT22, IFT27, IFT52, IFT56, IGF1R, IGSF3, IGSF9, IGSF9B, IK, IL11RA, IL2RG, IMPA2, INAFM1, INAVA, ING2, INO80, INO80E,
INSR, INSYN2A, INTS14, IPO5, IQCC, IQGAP2, IRAK3, IRAK4, IRF2BP1, IRF8, ISG15, ISG20, ISM2, IST1, ITFG1, ITGA10, ITGB1BP1, ITPKA, JAK2, JOSD1, JOSD2, JPH3, JRKL, KBTBD11, KBTBD3,
KBTBD4, KCMF1, KCND2, KCNF1, KCNIP4, KCNJ11, KCNQ4, KCNS2, KCNT1, KCTD10, KCTD13, KCTD4, KCTD5, KDM1B, KDM2B, KHDC4, KIAA0040, KIAA0319, KIAA1143, KIAA1328, KIAA1586, KIF14, KIF15, KIF18A, KIF20B,
KIF4A, KIF6, KIF9, KLHL18, KLHL22, KLHL26, KMT5A, KPTN, KRABD1, KRT10-AS1, KTN1, KY, LAMC3, LAMP3, LCAT, LDAH, LDHC, LEAP2, LEMD1, LENG1, LETM1, LGI3, LHFPL3, LHFPL5, LHX2,
LIAT1, LIMA1, LINC00475, LINC00954, LINC01530, LINC02872, LINS1, LLPH, LNPEP, LOC100127983, LOC100128338, LOC100128822, LOC100130275, LOC100130581, LOC100130872, LOC100130987, LOC100131067, LOC100131347, LOC100131496, LOC100131655, LOC100132111, LOC100132707, LOC100133612, LOC100190938, LOC100271702,
LOC100271836, LOC100286938, LOC100287015, LOC100287042, LOC100287482, LOC100288069, LOC100288846, LOC100289178, LOC100289495, LOC100289511, LOC100292680, LOC100505678, LOC100505681, LOC100505702, LOC100505715, LOC100505894, LOC100506085, LOC100506686, LOC100506795, LOC100506810, LOC100506844, LOC100506874, LOC100506930, LOC100507055, LOC100507373,
LOC100507589, LOC144486, LOC147804, LOC148413, LOC151174, LOC152225, LOC154761, LOC158572, LOC219347, LOC253039, LOC257396, LOC283481, LOC283856, LOC284408, LOC284798, LOC285540, LOC286467, LOC338651, LOC339803, LOC386758, LOC387723, LOC389033, LOC389458, LOC399815, LOC400548,
LOC400657, LOC400752, LOC401052, LOC439949, LOC439994, LOC440288, LOC441242, LOC442421, LOC541471, LOC642846, LOC643037, LOC643387, LOC643733, LOC644554, LOC645513, LOC646851, LOC647946, LOC647979, LOC648987, LOC728024, LOC728084, LOC728323, LOC728558, LOC728752, LOC728819,
LOC728978, LOC729852, LOC729911, LOC80054, LOC91149, LPCAT3, LPIN3, LPXN, LRBA, LRIG1, LRP2, LRRC14B, LRRC3B, LRRC49, LRRC58, LRRCC1, LRRIQ3, LRRTM2, LRWD1, LSM7, LURAP1, LUZP2, LYAR, LYPD5, LYRM2,
LYRM7, LYSET, LYSMD1, LYSMD3, LZTR1, MAGEE2, MAGEL2, MAGI2, MAL2, MAN1B1, MANSC1, MAP2K5, MAP2K6, MAP2K7, MAP3K13, MAPK8IP1, MAPK9, MAPKAPK3, MARCHF4, MARCHF6, MATN3, MAU2, MBOAT2, MC1R, MCC,
MCCC2, MCF2L, MCIDAS, MCM10, MCM2, MCM3, MCM5, MCOLN3, MCPH1, MCTP1, MDK, MDN1, MED25, MED28, MED6, MED7, MED8, MEDAG, MEFV, MELK, MELTF, METTL15, METTL18, METTL26, METTL27,
METTL4, MFAP3, MGC72080, MGMT, MIA2, MIB1, MICU3, MIF4GD, MIGA2, MIMS1, MIPOL1, MIR1249, MIR1288, MIR132, MIR1470, MIR152, MIR155, MIR155HG, MIR210HG, MIR26A1, MIR3165, MIR3184, MIR3936HG, MIR4479, MIR4645,
MIR497HG, MIR9-2, MIR933, MITF, MKI67, MLLT3, MLNR, MMAA, MNS1, MNX1-AS1, MOCS2, MOGAT1, MORC2-AS1, MPV17L2, MRE11, MRM2, MRM3, MRPL1, MRPL12, MRPL2, MRPL20, MRPL24, MRPL32, MRPL39, MRPL43,
MRPL47, MRPL9, MRPS16, MRPS2, MRPS27, MRPS7, MRRF, MSL3B, MT1F, MT1L, MT1M, MT3, MTARC2, MTCL3, MTCP1, MTERF4, MTF1, MTFR1, MTG2, MTHFSD, MTIF2, MTMR7, MTNR1B, MTOR, MTRFR,
MTX3, MUTYH, MVB12A, MVD, MVK, MX1, MXD1, MYBL1, MYLK-AS1, MYLK2, MYLK3, MYO1D, MYORG, MYZAP, MZT2B, N4BP2, NAA38, NAA60, NAA80, NACAD, NAGA, NALCN, NAPEPLD, NAPRT, NAT9,
NBEAL2, NCAPG2, NCK1, NCOA7, NDC80, NDUFA13, NDUFA2, NDUFA9, NDUFAF4, NDUFAF7, NDUFB11, NDUFB3, NDUFS3, NECAP1, NEFL, NEK11, NEK2, NEMP1, NEO1, NEU1, NEU3, NEURL1B, NEURL2, NFATC2, NFATC3,
NFATC4, NFE2L3, NFKBIZ, NFS1, NFXL1, NGDN, NHLRC1, NHSL3, NICN1, NICOL1, NIF3L1, NIP7, NIPAL1, NIPSNAP3B, NKAIN1, NKAPL, NKD1, NKX2-3, NKX2-6, NLN, NME6, NOCT, NOL4L, NOL8, NOP53,
NOP9, NPAS3, NPC2, NPM3, NPPC, NPR1, NPY, NQO2, NR1H2, NR2C2, NRG1, NRN1L, NSL1, NSMCE1, NSMCE2, NSUN3, NSUN7, NT5C1A, NTN1, NTRK3, NUDT1, NUDT17, NUDT2, NUDT22, NUDT6,
NUFIP1, NUMA1, NUP133, NUP188, NUP62, NUP62CL, NUP93, NVL, NXT1, OAS2, OGDHL, OGFOD1, OGFOD3, ORC2, ORMDL3, OSBP2, OSCP1, OTUD6B, P2RY2, PAIP2B, PAN2, PAPOLB, PARP16, PARPBP, PAX5,
PBX3, PBX4, PCBD2, PCDHA3, PCDHA6, PCDHA7, PCDHB14, PCDHB4, PCDHB6, PCDHB9, PCDHGA1, PCDHGA12, PCDHGA3, PCDHGA5, PCDHGA9, PCDHGB1, PCIF1, PCLAF, PCNA-AS1, PCNT, PCYOX1, PCYOX1L, PDAP1, PDCD11, PDE1B,
PDE3A, PDK4, PDSS1, PDZD11, PDZD9, PEAK1, PEMT, PER3, PEX10, PEX11A, PEX11G, PEX12, PEX13, PEX26, PEX3, PEX7, PF4, PFKFB4, PFKM, PGLS, PGM2L1, PGM5P2, PHAF1, PHB1, PHETA2,
PHF10, PHF7, PHKA2, PHOSPHO1, PHOSPHO2, PHOSPHO2-KLHL23, PIAS3, PIGA, PIGK, PIGX, PIK3R2, PIKFYVE, PILRB, PIP5KL1, PKMYT1, PLBD1, PLCG2, PLD2, PLEK2, PLEKHA2, PLGRKT, PLK1, PLLP, PLOD2, PLOD3,
PLPPR1, PLPPR5, PLS1, PLXNA4, PMS1, PMS2, PMVK, PNISR, PNKD, PNO1, POLD4, POLDIP2, POLG2, POLQ, POLR1A, POLR1C, POLR1H, POLR2J, POLR2J3, POLR2K, POLR3C, POLR3F, POLR3K, POLRMT, POP1,
POP4, POP5, PPCS, PPFIA3, PPL, PPOX, PPP1R36, PPP1R3G, PPP1R42, PPP1R7, PPP2R3B, PPP2R5C, PPP3CA, PRC1, PRDM10-DT, PRDM2, PRELID2, PREPL, PRH1-PRR4, PRKAA2, PRKACA, PRKCA, PRKN, PRMT5, PROX1,
PRPF31, PRPF4, PRR29, PRRT1, PRTFDC1, PRXL2B, PSAT1, PSENEN, PSMC3IP, PSMC4, PSMC5, PSMD13, PSMD5, PSME3, PSMG1, PSORS1C2, PSRC1, PTCD2, PTCD3, PTDSS1, PTDSS2, PTMS, PTPA, PTPN18, PTPN23,
PTPN5, PTRH2, PTRHD1, PWP1, PWWP3B, PYCR1, QNG1, QPCTL, QRSL1, QTGAL, R3HDM1, R3HDM4, RAB1B, RAB20, RAB22A, RAB27B, RAB33A, RAB3B, RAB3IL1, RAB4B, RAB4B-EGLN2, RAB5B, RABGGTA, RABL2A, RAD1,
RAD54B, RAD9A, RALBP1, RALGAPA2, RALGPS1, RAMAC, RAMP2, RAP1GDS1, RAP2A, RAPGEF3, RAPGEF4, RAPGEF6, RARG, RARRES1, RASD1, RASD2, RASL11B, RASSF1, RASSF8, RBBP4, RBFA, RBIS, RBM10, RBM12B-AS1, RBM20,
RBM34, RBM42, RBM7, RCE1, RDH10, RDM1, RECQL, REEP2, RELL2, RERG, RETREG3, REV1, RFK, RFNG, RFWD3, RFX7, RGR, RGS10, RGS22, RGS5, RHBDF2, RHCG, RHOBTB2, RHOBTB3, RHOV,
RIBC2, RIC8A, RIIAD1, RIMKLA, RIMOC1, RIMS1, RIMS3, RING1, RMI2, RNASET2, RNF138P1, RNF139, RNF166, RNF167, RNF207, RNF25, RNF43, RNLS, RNPS1, RO60, ROGDI, ROMO1, ROPN1B, ROPN1L, RPA1,
RPAP3, RPF2, RPIA, RPL39L, RPL7A, RPP25L, RPP38-DT, RPP40, RPPH1, RPRM, RPRML, RPS2, RPS5, RPUSD1, RRAGC, RRP36, RRP7A, RRP7BP, RSAD2, RSPH1, RSPH14, RSPH4A, RSPRY1, RTCA, RTL5,
RTN1, RTTN, RUNDC1, RUSF1, RWDD4, RXRG, S100A3, S1PR1, SACK1B, SAFB, SAMD12, SAP30, SAP30BP, SAPCD2, SARS2, SAXO6, SBDSP1, SCAND3, SCG2, SCIN, SCLY, SCN3B, SCN4B, SCN9A, SCNM1,
SCRIB, SDF2, SDHC, SDK1, SEC16A, SEC22C, SEC23A, SEC24C, SELENBP1, SELENOF, SEMA3A, SENP1, SENP3, SENP3-EIF4A1, SEPTIN10, SEPTIN7P2, SERGEF, SERHL2, SERP2, SETD2, SETD3, SETDB2, SF3B6, SFT2D1, SGMS1,
SGO1, SGSH, SGSM1, SH3RF2, SH3TC1, SHARPIN, SHOC2, SHPRH, SIDT2, SIGMAR1, SIRT5, SIX3, SKA1, SKAP2, SKOR1, SLAIN1, SLC10A7, SLC12A8, SLC12A9, SLC16A10, SLC16A11, SLC16A13, SLC17A9, SLC18B1, SLC19A3,
SLC1A1, SLC22A17, SLC25A11, SLC25A14, SLC25A19, SLC25A27, SLC25A28, SLC25A39, SLC25A4, SLC25A46, SLC25A48, SLC26A11, SLC26A6, SLC29A2, SLC2A8, SLC30A6, SLC31A1, SLC33A2, SLC35B1, SLC35E2B, SLC35F3, SLC35H1, SLC38A12, SLC39A1, SLC43A2,
SLC43A3, SLC45A2, SLC50A1, SLC51B, SLC52A2, SLC5A6, SLC66A1, SLC66A1LP, SLC67A2, SLC68A1, SLC6A13, SLC6A20, SLC6A4, SLC7A4, SLCO3A1, SLEAR, SLFN11, SLFN12, SLX4, SMAGP, SMARCE1, SMC6, SMG7-AS1, SMIM10, SMIM10L2B,
SMIM26, SMPD2, SMYD4, SNAI2, SNCB, SND1-IT1, SNORA24, SNORA50C, SNORD1B, SNORD27, SNORD46, SNORD49B, SNORD50B, SNORD58B, SNPH, SNRNP200, SNRPA, SNX10, SNX16, SNX17, SNX32, SOWAHB, SP110, SP8, SPA17,
SPAG16, SPAG6, SPATA33, SPATA7, SPC25, SPECC1, SPG7, SPMIP4, SPOCK2, SPON2, SPPL2B, SPRYD3, SPSB3, SPTSSB, SRCAP, SREK1IP1, SRM, SRRD, SSBP3, SSH2, SSH3, ST3GAL3, ST7-OT4, ST7L, ST8SIA6,
STAG3L2, STAG3L4, STAR, STEAP2, STEAP4, STIL, STIP1, STK32C, STK36, STRBP, STT3A, STT3B, STX5, STX8, SUCO, SUGP2, SUMO3, SUOX, SUPT3H, SURF1, SURF2, SUV39H2, SWT1, SYF2, SYN1,
SYNC, SYT14, SYT9, SYVN1, TAB2, TACR3, TADA2A, TADA3, TAF12, TAF2, TAF3, TAF6L, TAMALIN, TAOK1, TAPBPL, TAPT1, TASP1, TATDN3, TBC1D1, TBC1D16, TBC1D22A, TBC1D30, TBC1D8, TBC1D8B, TBC1D9,
TBCC, TBX2, TBX20, TCEA3, TCN2, TDG, TDP2, TDRP, TEC, TECPR1, TEDC2, TEFM, TENT5C, TESC, TF, TFAM, TFAP2E, TFB2M, TFIP11, TGFA, THADA, THBS4, THOC1, THOC5, THRB,
THUMPD3, THYN1, TIAM1, TICRR, TIGAR, TIGD6, TIMM10B, TIMM17A, TIMM29, TIMMDC1, TIPIN, TIRAP, TLCD3A, TLE1, TLR1, TLR5, TLX1, TM9SF1, TMED1, TMED2, TMEM100, TMEM106A, TMEM121B, TMEM127, TMEM128,
TMEM132E-DT, TMEM138, TMEM140, TMEM147, TMEM150C, TMEM151A, TMEM161B, TMEM205, TMEM208, TMEM232, TMEM234, TMEM25, TMEM253, TMEM258, TMEM35A, TMEM45A, TMEM59L, TMEM61, TMEM67, TMEM74, TMEM80, TMEM87A, TMTC2, TMTC3, TMX2,
TMX2-CTNND1, TNFAIP8, TNFRSF1B, TNRC6B, TOMM20L, TOMM40, TOMM70, TONSL, TOP2A, TOP3A, TOPBP1, TOX2, TPGS2, TPRKB, TRAF1, TRAIP, TRAPPC11, TRAPPC13, TRAPPC2B, TRAPPC2L, TRAPPC4, TRAPPC8, TRIAP1, TRIM14, TRIM41,
TRIM45, TRIM58, TRIOBP, TRMT13, TRMT1L, TRMT6, TRMT61A, TRPA1, TRPC4, TRPT1, TSC2, TSG101, TSHZ2, TSR3, TTC13, TTC23L, TTC29, TTC38, TTK, TTPA, TUBB2A, TUBE1, TUT1, TUT4, TVP23B,
TWSG1, TYK2, U2AF1L4, UBE2C, UBE2D4, UBE2T, UBL7, UBR4, UBTD1, UBXN8, UCHL3, UCKL1, UCN3, UFL1, UFSP1, ULBP2, UNC50, UNC93B1, UQCR10, UQCR11, UQCRC2, USE1, USF3, USP18, USP20,
USP28, USP31, USP35, USP43, USP46, USP49, USPL1, UTP25, VAMP2, VAMP4, VAT1L, VAV2, VCF2, VEPH1, VIRMA, VIT, VMP1, VPS11, VPS28, VPS35, VPS37C, VPS45, VPS50, VPS53, VRK3,
VSIG10, VSTM2A, VTI1A, VTRNA2-1, VWA2, WASHC2A, WASHC5, WBP11, WDPCP, WDR17, WDR27, WDR3, WDR45, WDR5, WDR54, WDR5B, WDR73, WDR75, WDR77, WDR93, WDR97, WHAMMP3, WHRN, WSB2, XAB2,
XK, XPC, XPO7, YBX3P1, YIPF2, YIPF3, YRDC, ZBED6, ZBTB20, ZBTB45, ZBTB49, ZBTB7B, ZBTB8B, ZC3H10, ZC3H12C, ZC3H3, ZCCHC17, ZCCHC9, ZDHHC16, ZDHHC23, ZDHHC3, ZDHHC4, ZDHHC5, ZDHHC6, ZFAT,
ZFP28, ZFP3, ZFP69, ZFX, ZFYVE9, ZIK1, ZMYND10, ZNF112, ZNF132, ZNF141, ZNF142, ZNF143, ZNF174, ZNF18, ZNF213, ZNF223, ZNF250, ZNF260, ZNF271P, ZNF280A, ZNF300P1, ZNF302, ZNF321P, ZNF324B, ZNF333,
ZNF33B, ZNF34, ZNF346, ZNF354C, ZNF382, ZNF397, ZNF420, ZNF432, ZNF436-AS1, ZNF438, ZNF440, ZNF444, ZNF451, ZNF461, ZNF468, ZNF470, ZNF488, ZNF492, ZNF501, ZNF503-AS2, ZNF514, ZNF527, ZNF529, ZNF540, ZNF546,
ZNF547, ZNF559-ZNF177, ZNF561, ZNF565, ZNF566, ZNF57, ZNF571, ZNF573, ZNF577, ZNF582, ZNF584, ZNF585B, ZNF594, ZNF600, ZNF613, ZNF615, ZNF620, ZNF623, ZNF658, ZNF660, ZNF684, ZNF696, ZNF697, ZNF701, ZNF717,
ZNF76, ZNF761, ZNF763, ZNF77, ZNF775, ZNF781, ZNF782, ZNF783, ZNF79, ZNF790, ZNF804A, ZNF808, ZNF813, ZNF815P, ZNF83, ZNF845, ZNF883, ZP3, ZSCAN22, ZSCAN30, ZSWIM5, ZWINT, ZXDA, ZZZ3
